Organism: Homo sapiens
Source: Enrichr library Jensen COMPARTMENTS
Set type: proteins located in a subcellular compartment
Resource: http://compartments.jensenlab.org/

Genes (301):
RYR3, GABRA2, TRPC5, ATP1A2, ABCD4, CACNA1S, SLC9A1, CACNG1, KCNS1, CHRNA2, KCNF1, CLCN1, KCNG4, PTPA, KCNB1, KCNIP4, GABRR1, GABRA1, CLIC4, KCNA2, GABRQ, ABHD12, BEST2, GABRG3, HTR3A,
CACNA1E, TIMM10, ATP12A, KCNH1, CHRNA6, LRRC26, CACNG4, GLRA4, GABRA6, KCNK6, PKD1L1, TIMM13, GRIA1, UQCRC1, DPP6, KCNC4, CNTNAP2, CACNG5, RYR2, KCNAB1, CATSPER2, PDE4D, FXYD3, ABCA7, MICU1,
KCNIP1, HCN2, CACNA2D4, HERPUD1, SLC26A6, CACNG7, KCNJ6, CACNA1F, CHRNA10, ATP1A4, GLRA1, KCNJ5, KCNT1, SCN4A, CACNG6, CNTN2, TIMM9, CHRNA7, CACNA1B, GRIN1, KCNJ3, KCNA7, GRIN2A, GRIA2, SCNN1G,
CHRNA3, TIMM8B, KCNE1, KCNMB1, GLRB, SCN4B, KCND1, PEX12, CNTNAP1, TTYH2, KCNK2, PMPCB, ATP1A1, GRIN2D, ASPH, SCN2B, VWC2, BEST4, KCNC2, FXYD1, CATSPERE, CFTR, GABRG2, KCNQ5, UQCRFS1,
GRIN3A, KCNIP2, CLCN2, KCNA10, VWC2L, NLGN1, GABRP, GRIA4, UQCRC2, KCNK1, AKAP9, ABCB6, CHRNA4, GRID2, CNIH2, KCNJ2, OLFM3, ABHD6, PKD2L1, KCNK4, ABCC8, GABRA4, CHRNE, KCNA4, ATP4B,
CACNB3, CHRNB1, MCU, GLRA2, KCNH4, KCNA6, FKBP1B, SCN11A, CACNA2D3, GABRG1, ATP1B4, KCNA5, KCNH2, ATP2A1, GLRA3, KCNMA1, CACNG8, GRIN2B, CNGA3, AKAP6, STX1A, SCN1B, GABRB2, PORCN, CACNB1,
TIMM10B, KCNC1, ATP1B3, CATSPER1, CLCNKB, KCNJ16, BEST3, ANO1, TTYH1, STXBP5, KCNC3, SHANK1, LRRC8A, GABRR2, DLG4, CACNA1D, GABRB3, SCN7A, CAMK2D, CHRNB3, BEST1, GRIA3, DLG3, MT-CYB, CACNB4,
KCND3, KCNE2, UQCR10, ABCG8, ATP1A3, CLCC1, ANO6, AMIGO1, CLIC5, SCN2A, KCNU1, CHRND, CHRNB4, TRPC4, ANO2, SACM1L, CACNG3, SCN10A, CNGB3, CLCNKA, SCNN1B, KCNQ1, SCN9A, CACNA2D1, KCNJ1,
CTTN, CASQ2, KCNAB2, EPS8, CLDN17, KCNT2, KCNMB2, KCNG1, CACNA1C, CHRNA1, KCNQ2, CATSPER3, KCNS3, KCNE3, KCNJ14, SCNN1A, SCN3A, CLIC2, HTR3B, CNIH3, CHRNA5, TTYH3, ABCA2, KCNMB3, GABRA5,
GRIK4, CACNA1A, KCNG3, KCNG2, BCS1L, KCNJ8, GABRE, MCUB, KCNB2, CACNG2, ATP1B1, PTK2B, SHISA9, CHRNG, SHISA8, GRIK2, CLIC1, CNGB1, CATSPERB, UQCRB, KCNJ11, KCNA3, KCNA1, MICU2, SHISA6,
KCNV1, KCNV2, CACNB2, KCND2, ABCG5, SCN5A, GABRD, ABCB8, SCN1A, ATP2A2, OLFM2, ABCF2, KCNQ4, CYC1, SCN8A, GABRB1, GM2A, CACNA1I, CLIC3, CATSPERD, ABCC9, CATSPER4, GABRR3, KCNMB4, KCNE5,
ATP1B2, SHISA7, KCNQ3, KCNS2, GABRA3, GRIN2C, CLIC6, KCNJ4, PLN, FXYD2, UQCRQ, SMDT1, KCNIP3, GRIN3B, RYR1, CACNA1G, CACNA2D2, GRIK5, CHRNB2, CHRNA9, CACNA1H, CPT1C, CATSPERG, HSPA2, PRKACA,
SCN3B

Set: Transporter complex
